Organism: Homo sapiens
Source: Gene Ontology annotations
Aspect: biological process
Evidence codes: TAS traceable author statement

Genes annotated directly (1):
- PBX3 (PBX homeobox 3): involved in, TAS PMID:1682799

GO term: anterior compartment pattern formation
The process giving rise to specification of cell identity in the anterior compartments of the segmented embryo.
Identifier: GO:0007387
Parent terms: is a compartment pattern specification
